amacrine cell differentiation
Danio rerio, FishEnrichr library Phenotype GeneRIF Predicted zscore

Set type: genes predicted for the term from their co-expression with genes already linked to it

Genes (87):
en2a leo1 dbx1b nr2f1a cacng2a prim1 her5 hmx1 her8a smo sox11b rbmx ccnd1 dmxl2 shox ptmab dlc ewsr1a snap25a id1 six6b znf503 epha4a ndrg4 six3b
hes6 pax6a fabp7a tfap2a ascl1a sox11a gar1 slc17a7a qkia olig4 dpysl3 aplnrb nr2f2 LOC101883726 ascl1b camk2g1 sae1 mdka pnn eno2 foxi1 prdm12b bms1 her11 cacna1ab
gbx2 cntn1b vsx1 mxtx2 tox slc1a2b gap43 dld ssrp1a slc4a4a otx2b klf17 ccdc136b fus sox2 hdac1 scn8aa neurog1 cdh2 bhlhe22 nr2e1 lfng actl6a pou3f2b fezf2
tardbp hes3 cacna1aa cdkn1ca smarca4a elavl1a isl2a mbpa pax6b dla rax e2f7
